Generalized cerebral atrophy/hypoplasia
Homo sapiens, DisGeNET, all sources

UMLS: C4024945
Class: Disease or Syndrome

Score 0.1 to 0.3 (14):
- CLN8 (CLN8 transmembrane ER and ERGIC protein)
- GABRD (gamma-aminobutyric acid type A receptor subunit delta)
- GABRG2 (gamma-aminobutyric acid type A receptor subunit gamma2)
- HSD17B4 (hydroxysteroid 17-beta dehydrogenase 4)
- SCN1A (sodium voltage-gated channel alpha subunit 1)
- SCN1B (sodium voltage-gated channel beta subunit 1)
- SCN2A (sodium voltage-gated channel alpha subunit 2)
- SCN9A (sodium voltage-gated channel alpha subunit 9)
- TBP (TATA-box binding protein)
- PLA2G6 (phospholipase A2 group VI)
- SRCAP (Snf2 related CREBBP activator protein)
- ADGRV1 (adhesion G protein-coupled receptor V1)
- STX1B (syntaxin 1B)
- HCN1 (hyperpolarization activated cyclic nucleotide gated potassium channel 1)
